transmembrane-ephrin receptor activity
Homo sapiens, Harmonizome dataset GO Molecular Function Annotations 2023

Combining with a transmembrane ephrin to initiate a change in cell activity. (Gene Ontology, GO_0005005)

Link: http://amigo.geneontology.org/amigo/term/GO:0005005
Set type: molecular function
Association: gene-molecular function associations from curated gene annotations
Measurement: association by literature curation

Genes (15):
EPHA5, EPHB2, EPHA4, EPHA10, EFNA4, EPHA3, EFNA3, EFNB3, EPHA1, EPHB6, EPHA6, EPHA7, EPHB3, EPHA8, EPHB1
